# positive regulation of hydrogen peroxide-mediated programmed cell death

Organism: Rattus norvegicus
Source: Gene Ontology annotations
Aspect: biological process
Evidence codes: IDA direct assay; IMP mutant phenotype; ISO sequence orthology

Any process that activates or increases the frequency, rate or extent of hydrogen peroxide-mediated programmed cell death.

Genes annotated directly (8):
- Endog (endonuclease G): involved in, IMP PMID:20594982
- Ep300 (EP300 lysine acetyltransferase): involved in, IMP PMID:23585551
- Foxa1 (forkhead box A1): involved in, IMP PMID:19649697
- Foxo3 (forkhead box O3): involved in, IMP PMID:23585551
- Foxp1 (forkhead box P1): involved in, IMP PMID:26333362
- Mir106a (microRNA 106a): involved in, IDA (occurs in ventricular cardiac muscle cell; occurs in neonate stage) PMID:25200830
- Mir17 (microRNA 17): involved in, IDA (occurs in ventricular cardiac muscle cell; occurs in neonate stage) PMID:25200830
- Pawr (pro-apoptotic WT1 regulator): involved in, ISO

Identifier: GO:1901300
Synonyms: up regulation of hydrogen peroxide-mediated programmed cell death; up-regulation of hydrogen peroxide-mediated programmed cell death; upregulation of hydrogen peroxide-mediated programmed cell death
Parent terms: is a positive regulation of programmed cell death; is a regulation of hydrogen peroxide-mediated programmed cell death
Regulates: positively regulates hydrogen peroxide-mediated programmed cell death
